Organism: Homo sapiens
Source: miEAA, miRPathDB WikiPathways mature

microRNAs (3):
- hsa-miR-4445-5p
- hsa-miR-4782-3p
- hsa-miR-6766-3p

microRNA set: GPCRs Other
